Organism: Homo sapiens
Source: MSigDB 2026.2.Hs, GO biological process

Members (39):
SLC5A1 GOLGA1 ITPR1 SLC26A6 ACTB ABCB1 SLC1A1 CLDN18 P2RY4 CLDN19 SLC12A1 EDNRB CLCN7 CXADR ABCC1 PRKD1 SLC1A2 OSTM1 AHCYL1 ABCG2 CLDN3 EDN1 CLCNKB RHBG CLCNKA
ABCC2 ACTG1 AQP8 GPLD1 PKP1 RHCG SLC12A2 SLC1A3 AQP1 SLC9A4 PARP12 CSF2 BEST1 CFTR

Gene list: GOBP_TRANSEPITHELIAL_TRANSPORT
transepithelial transport
Exact source: GO:0070633
